Organism: Homo sapiens
Source: DisGeNET, curated associations
Class: Disease or Syndrome

Associated genes (7):
- CHRNA4 (cholinergic receptor nicotinic alpha 4 subunit): score 0.30; CTD; 1 papers
- CHRNB2 (cholinergic receptor nicotinic beta 2 subunit): score 0.30; CTD; 1 papers
- HTR7 (5-hydroxytryptamine receptor 7): score 0.30; CTD; 1 papers
- IL1B (interleukin 1 beta): score 0.30; CTD; 1 papers
- POMC (proopiomelanocortin): score 0.30; CTD; 1 papers
- SLC6A3 (solute carrier family 6 member 3): score 0.30; CTD; 1 papers
- BHLHE41 (basic helix-loop-helix family member e41): score 0.30; CTD; 0 papers

Disease: Sleep-Related Neurogenic Tachypnea
UMLS: C0751510
